# Aspirin Exacerbated Respiratory Disease

Organism: Homo sapiens
Source: Harmonizome dataset DisGeNET Gene-Disease Associations
Set type: disease
Association: gene-disease associations curated from genetic association studies
Measurement: genetic association by data aggregation from genome-wide association and other genetic association studies

Genes (92):
HLA-DRB4, CD58, CCL17, KIFC1, IL16, TWIST1, PTGDS, DPP10, IL5, RNASE3, ALOX15, TSLP, HLA-DRB1, HMGB1, TBXA2R, FEV, HLA-DPB1, MUCL3, HSPA4, TRPM3, NOS1, CYP2C19, AGER, ARSA, TRIM26,
ENPP3, OR2AG1, IL2, IL1A, TNF, HLA-DQA1, CNKSR3, HOXD13, CD55, FLCN, HSPA1B, IL4, CCR3, POLR1H, PTGDR2, EPCAM, FANCC, COL26A1, COX8A, HLA-DQB1, CPOX, GTF2H4, HPGDS, HACL2, TAP1,
SFTPD, NOS2, CST2, COX5A, HLA-DRB3, SPAG11B, IL17RA, IL5RA, PTGS2, CTTN, OBSCN, IMPACT, MT-CO1, SLC38A1, ALOX5, CNR2, PTGS1, RAB1A, CCL24, CBLIF, IFNG, SPAG11A, IL17A, POSTN, ANXA4,
SLC38A2, PTGER2, TAP2, IL10, IL33, IL1B, IL13, RGS7BP, ADRB2, FABP1, TAPBP, CCL18, MT-CO2, DCBLD2, PTGES, SPTBN2, DDR1

Link: https://www.disgenet.org/browser/0/1/0/C3853540
